Organism: Homo sapiens
Source: Enrichr library Enrichr Users Contributed Lists 2020
Set type: gene lists contributed by users
Resource: https://maayanlab.cloud/Enrichr

Genes (826):
NSL1, TGFBR1, CST3, SPAG5, ZFHX3, TNFRSF11A, TNFRSF1B, FAM114A1, BARD1, ANXA4, IFIT3, COL16A1, SNX33, GBP7, TYROBP, CCL3L3, SERPINH1, LGALS3, LTBR, STAT6, ADAMTSL3, SP140L, CTSS, B2M, ACSS3,
RRM1, ANGPT1, RHOG, IFI27L2, WDR62, TRAF3IP3, DAPP1, CXCL16, LAP3, HK3, CD44, PLD4, SIGLEC1, DDX11L8, PARP10, IL33, MYL9, TGFBR2, ANXA2P2, IRAK4, UHRF1, HHIP, MLPH, CD14, IL10RB,
CMTM7, TREML2, CD9, CLEC7A, HELLS, SPARC, PALLD, RAB3IL1, KIF18A, TEC, HACD4, PADI2, BRIP1, PLCG2, TGM1, KIF15, LOX, GNG5, RTP4, SPACDR, F2R, HCAR3, SUGCT, TFCP2L1, PTGS1,
IGHM, CPQ, CD300A, IGSF6, SIPA1, PDPN, LAMB2, TLR2, MGP, LIG1, CASP4, CD109, ITGAX, HGF, SLC15A3, TBX18, MAPKAPK3, SYCE2, TAGAP, TLR3, ST14, MLC1, POLE, MYO1G, TONSL,
TMEM119, S1PR3, KLC3, ID3, SERPINE2, SOD3, IFI27, SALL1, FGD2, GBP1, ADAMTSL4, BRCA1, RAC2, GJB2, TLN1, IGF1, LYL1, TNFRSF1A, ALDH3B1, SH3TC1, MRC1, LGALS9B, CCR5, CD74, JPT2,
IKBKE, ITGB2, CCL3L1, LMO2, IL13RA1, ALDH1L2, CNMD, RAD54B, CDK1, MYOC, PLD2, TIPE2, RACGAP1, CYP1B1, GDPD2, DOCK2, MCM7, ARHGAP25, OAS3, GPNMB, SLC7A7, VIM, PLEKHA4, TGFB1, CAV1,
SYK, MILR1, RNASE4, TMCO4, PMP22, LGALS3BP, BIN2, ECM2, WDR76, HFE, IFITM3, PSMB8, CYBA, GFAP, SYNPO2, PLCD4, ENPP1, MCM3, FCER1G, RAB7B, DDX60, TNFSF8, BLNK, P4HA3, C1QA,
HEXA, COLEC12, HEXB, ACACB, MR1, ASPM, COL4A6, GNG5B, ARHGAP45, ISG15, MCM6, UNG, PYCARD, PDGFD, FES, CST7, GLYCAM1, NLRC5, SUCLG2, ANXA5, THEMIS2, P2RX7, PARP12, NCF1C, LAIR1,
C4A, PARP4, UNC93B1, SVEP1, CXCL9, CTSO, VWA5A, GINS2, SH3BP2, IFIT1B, DHFR2, GPR84, PARP14, GLIPR2, TAGLN, E2F1, IGSF10, LSP1, CD72, FRMD8P1, HPGDS, TRIM56, CXCL6, RBL1, P2RX4,
PTPN18, IFITM2, ZFP36, VAMP8, ITIH2, SLC7A11, LOXL3, ADGRE1, E2F7, INPP5D, SIGLECL1, TNFSF10, HMGB2, DECR1, C1QC, FRMD8, CD68, S100A1, NCF1B, TPX2, RPS6KA1, SLFN5, EXO1, ACSF2, ZGRF1,
SAMD9L, TGIF1, RHOJ, PTPN6, ABHD15, CASP12, GSAP, ISG20, WAS, OLFML2A, EPSTI1, IL1A, STAT3, CMKLR1, ABCA9, FAM180A, SPP1, VWA1, CLU, MMP2, CDKN1A, TMEM47, PDLIM2, ERAP1, RHOH,
SLC11A1, KCNJ2, UBE2L6, NMI, MCM2, CAV2, NUAK2, HMOX1, CKAP2L, HSPB8, CXCL13, LGMN, PARVG, SGPL1, MMS22L, ARHGAP30, DDX11, PTGDS, FMNL3, PGGHG, IFI27L1, APBB1IP, ACTA2, NFAM1, SREBF1,
KCNK6, LIPH, CD37, SLA, TOR3A, PNPLA7, CLSPN, TAP2, EFEMP2, TXNIP, PARP3, AGPAT2, BCO2, A2M, STEAP4, EFEMP1, SLC22A6, CTSD, GRAPL, FIGNL1, PDLIM4, ANXA3, MSN, TGM2, TMEM106A,
PLA2G4C, PBK, RASA4B, ASAP3, ABCA1, FAM111A, CSF1R, PLAUR, COL1A1, OSMR, CCL3, LYN, VSIR, BGN, RARRES2, PROS1, CXCL10, SNED1, CCNE2, PLEKHO1, LAIR2, PSD4, PRDX6, HCAR2, TNFAIP8,
WDFY4, ST8SIA6, CLIC1, NCF1, C1QB, TK1, RIDA, ARPC1B, GFPT2, SDC4, ARHGAP19, TOR4A, HMMR, ARHGDIB, PPP1R18, PGM5, MX2, DBI, LAPTM5, NCF2, WIPF1, ALDH1A2, ASPG, RAD51, IGFBP5,
TICAM1, ARHGAP4, ICAM1, MDK, RRBP1, ALOX5AP, SNX20, GNA15, SYNGR2, SRGN, CPAP, CASP1, IFI44, NAALAD2, GRN, TCIRG1, VAV1, NCF4, CSF1, SIGLEC24P, TAP1, FGL2, CENPH, ABCC3, S100A6,
JAK3, RUNX1, P2RY6, TNFAIP2, CLEC2D, P2RY13, HK2, CYTH4, OLFML3, STOM, BMF, STK17B, IQGAP3, CTSV, CYBB, ZBP1, PLCB2, DDIAS, RASAL3, APOD, C3, STIL, NCKAP1L, NRROS, DHRS3,
STAT2, GPX1, SLC13A3, DTL, MYH11, IRF8, ITGA5, LRRK1, NFE2L2, CMPK2, ALDH1A1, ELF1, IRF5, TIMP1, MXRA8, CCDC190, MKI67, CASP8, TM4SF1, DDR1, MDFIC, TRIM21, CCDC88B, MYBL1, CD300LF,
NAGLU, SQOR, GNGT2, CELA1, TBXAS1, NAPRT, CCDC3, CHAF1B, THBS1, EPB41L2, PTAFR, MPEG1, F11R, SAMSN1, TLR1, DOCK8, RHOC, CCL2, EMILIN1, TLR9, CD180, LPCAT2, TUBB6, EHD4, LAMA1,
NCAPH, GBP3, TCN2, SLC12A7, CAPG, SAT1, PIK3R5, SLC16A12, CTSA, SLC14A1, IRF9, CTSB, PLIN4, TSPO, MX1, XAF1, CH25H, SELPLG, TMEM140, PRELP, PLK4, RGS10, IFIT2, MLXIPL, SPC25,
THBS2, TSKU, GSN, HPGD, CXCL5, MAFB, LAG3, PLA2G7, TLR7, GRAP, RASA4, TEP1, PRKCH, HELZ2, GCNT1, SLC8B1, TRIOBP, ANXA2, NUPR1, AEBP1, KNTC1, LRRC9, TMEM123, PTPRC, SHISA5,
MAMDC2, LACC1, IFIT1, CD52, CD83, SKAP1, EVA1B, TAPBP, FGR, MRC2, GPR183, CASP5, COL3A1, TRIM25, DHX58, STAB1, SLC2A4, LAT2, LGALS9C, PTGES, ABHD4, GALNT15, HPSE, NFATC1, ATF3,
APOE, ITGB5, RASGRP3, FCGR2A, APOBEC1, IRF1, CD63, NFKB2, GBP5, DDR2, SLC6A13, ITGAM, GBP4, VCAM1, TIFA, GBP2, THBD, FANCA, CD86, STAT5A, SMC4, DDX12P, GUSB, SLC43A3, HSPB6,
IFIH1, C4B, COX6A2, NEDD1, TCF19, RMI2, TREM2, AS3MT, PIK3AP1, SPINT1, NPC2, TICRR, PDCD1, ULBP1, CEBPA, GSDMD, ESYT1, FOLR2, PON3, FLI1, TST, CD33, FLNC, NDC80, AIF1,
IFI35, CAND2, CTSL, TENT5A, CTSC, LY86, CXCR4, PSMB9, CSF2RB, GGTA1, ATAD2, SLCO2B1, ENTPD1, SP110, MFNG, BIRC3, CLEC5A, FMOD, MCM5, AHNAK, AOX1, PIDD1, TENT5C, IL21R, CDC45,
ARHGAP9, HERC6, ARL5C, CCHCR1, LRIG1, GPR157, PIK3CG, PBXIP1, SCARA3, CAVIN3, SASH3, TACC3, ITIH5, ENDOU, KIF11, CPED1, PLCE1, CD84, RETSAT, RCN3, BCL3, CX3CR1, ITGA6, TLR4, S100B,
PLIN2, LGALS1, DENND1C, MYO1F, CYBRD1, RCSD1, TMEM176B, PARP9, FMO1, SAMHD1, BMP2K, FCGR2C, SP100, ISLR, GPAM, SOCS3, FERMT3, EVI2A, AKNA, FCGR2B, NKX6-2, BST2, AQP4, ARHGAP11A, KLHL6,
CENPF, DNAH8, ACCS, ECT2, C3AR1, EYA4, CSF3R, CHAF1A, KANK2, TMEM176A, PLSCR1, ADCY7, FKBP10, RNF213, ALS2CL, LCP1, SP140, USP41P, MGST1, POLA2, ULBP3, COL1A2, S100A13, GPR65, ARHGAP24,
SLC25A45, CD274, S100A16, DSN1, BAZ1A, CTSH, CNR2, DIAPH3, ZC3HAV1, SIGLEC6, MICAL1, MASTL, CD22, HCLS1, NEAT1, IKZF1, SERPINF2, IP6K3, KNL1, AXL, LGALS9, PALB2, SERPINF1, TOP2A, PM20D1,
IFI30, PIK3R6, MAN2B1, STAT1, F13A1, PLSCR4, DTX3L, TMEM98, DOK1, ULBP2, FBLN1, RASSF4, CNN3, CARD9, DNASE1L1, S100A10, IFNGR1, PLEK, LGI4, CD48, RSAD2, LRP5, ZCWPW1, CAVIN1, SERPINE1,
EIF2AK2, MYO1E, USP18, CD151, THBS4, RAB32, GJB1, LPAR6, FBXO2, IRF7, SLC37A2, PAX6, IL10RA, CRISPLD2, ELK3, TIMELESS, CENPK, PLAU, CTSZ, SLAMF9, SLC22A4, ITPRIPL2, HCK, FRRS1, SERPING1,
SHROOM3, PLA2G4A, MCM4, HAVCR2, TSPAN4, CCL18, ELF4, NCAPG2, LTBP1, COL4A5, SPI1, GLDN, COL27A1, LDLRAP1, CDT1, ID4, NTPCR, ADAP2, CIITA, CKAP2, GTSE1, UBA7, PRC1, RAD51AP1, UCP2,
TRIM14, OAS2, CFH, CP, TNNI1, RENBP, ARAP1, GPR34, RORC, SLC7A2, HVCN1, PNP, SLC1A5, LCP2, TIFAB, LY9, DHFR, ABI3, CD53, RIN3, FOLR3, B4GALT1, FXYD1, C4B_2, NQO1,
FGF2

Gene set: Harvard home work
